aflatoxin catabolic process
Homo sapiens, Gene Ontology annotations

The chemical reactions and pathways resulting in the breakdown of aflatoxin, a fungal metabolite found as a contaminant in moldy grains that induces liver cancer. Aflatoxin induces a G to T transversion at codon 249 of p53, leading to its inactivation. Aflatoxin is converted to a chemical carcinogen by P450.

Identifier: GO:0046223
Synonyms: aflatoxin breakdown; aflatoxin catabolism; aflatoxin degradation
Parent terms: is a mycotoxin catabolic process; is a aflatoxin metabolic process
Aspect: biological process
Evidence codes: IBA biological aspect of ancestor; IDA direct assay; IEA electronic annotation; ISS sequence or structural similarity

Genes annotated directly (5):
- AKR7A2 (aldo-keto reductase family 7 member A2): involved in, IBA
- AKR7A3 (aldo-keto reductase family 7 member A3): involved in, IDA PMID:10383892; IBA
- AKR7L (aldo-keto reductase family 7 like (gene/pseudogene)): involved in, IBA
- GSTA5 (glutathione S-transferase alpha 5): involved in, ISS
- NFE2L2 (NFE2 like bZIP transcription factor 2): involved in, IEA
